# Mmp17

Organism: Mus musculus
Source: miEAA, miRTarBase mature

microRNAs (2):
- mmu-miR-149-5p
- mmu-miR-136-5p
